# MP:0008111 abnormal granulocyte differentiation

Organism: Mus musculus
Source: Enrichr library MGI Mammalian Phenotype 2017
Set type: genes associated with a phenotype

Genes (19):
Cebpe, Cxcr2, Ikzf1, Il10rb, Il17ra, Inpp5d, Kmt2e, Lbr, Nfkbia, Npm1, Nras, Plcd1, Plscr1, Ptprc, Rac2, Senp1, Sh2b3, Sin3b, THUMPD3-AS1
